Cleft Lip
Homo sapiens, Comparative Toxicogenomics Database

Identifier: MESH:D002971

Marker or mechanism genes (26):
- ABCA4 (ATP binding cassette subfamily A member 4): PMID 20436469
- BHMT2 (betaine--homocysteine S-methyltransferase 2): PMID 21254359
- FGF10 (fibroblast growth factor 10): PMID 17963255
- FGF2 (fibroblast growth factor 2): PMID 17963255
- FGF3 (fibroblast growth factor 3): PMID 17963255
- FGF7 (fibroblast growth factor 7): PMID 17963255
- FGF8 (fibroblast growth factor 8): PMID 17963255
- FGF9 (fibroblast growth factor 9): PMID 17963255
- FGFR1 (fibroblast growth factor receptor 1): PMID 17963255
- FGFR2 (fibroblast growth factor receptor 2): PMID 17963255
- FGFR3 (fibroblast growth factor receptor 3): PMID 17963255
- IRF6 (interferon regulatory factor 6): PMID 17041601, 18836445, 20436469
- MAFB (MAF bZIP transcription factor B): PMID 20436469
- MTHFR (methylenetetrahydrofolate reductase): PMID 16470725
- MTHFS (methenyltetrahydrofolate synthetase): PMID 21254359
- MTR (5-methyltetrahydrofolate-homocysteine methyltransferase): PMID 21254359
- MYC (MYC proto-oncogene, bHLH transcription factor): PMID 24859337
- NOS3 (nitric oxide synthase 3): PMID 21254359
- PTCH1 (patched 1): PMID 16405370
- SLC19A1 (solute carrier family 19 member 1): PMID 21254359
- SPRY2 (sprouty RTK signaling antagonist 2): PMID 17576140
- SUMO1 (small ubiquitin like modifier 1): PMID 16990542
- TCN2 (transcobalamin 2): PMID 16470748
- THAS (thoracoabdominal syndrome): PMID 4039891
- TP63 (tumor protein p63): PMID 16688749
- TYMS (thymidylate synthetase): PMID 21254359
